# extraembryonic venous system

Organism: Mus musculus
Source: Alliance of Genome Resources curated wild-type expression
Aspect: anatomical structure

Genes expressed here (5):
- Cyp26a1 (cytochrome P450, family 26, subfamily a, polypeptide 1): (TS20, RNA in situ) PMID:10354487
- Pecam1 (platelet/endothelial cell adhesion molecule 1): (TS15, immunohistochemistry) PMID:12879075
- Gata3 (GATA binding protein 3): (TS19, RNA in situ) PMID:7956841
- Efnb2 (ephrin B2): (TS15, knock-in reporter) PMID:23406903
- Flt4 (FMS-like tyrosine kinase 4): (TS15, RNA in situ) PMID:7724599

Further genes annotated to more specific terms (14):
Dact2, Akr1c6, Bmp4, Kdr, Gnas, Msx1, Ambp, Pitx1, Amer1, Col4a5, Slit3, Epor, Twist1, Cxcl15

Identifier: EMAPA:16374
Parent terms: part of extraembryonic vascular system
Child terms with annotated genes: umbilical vein extraembryonic part (14); vitelline vein extraembryonic part (2)
